Structure: dendritic cap cell
Species: Drosophila melanogaster
Database: Alliance of Genome Resources curated wild-type expression
Description: Cell that envelopes a dendrite.
Identifier: FBbt:00005808
Parent terms: is a sensory organ cell
Child terms with annotated genes: scolopidial dendritic cap cell (18)

Genes expressed here (1):
- eys (eyes shut): (embryonic stage, immunohistochemistry) PMID:1676691

Further genes annotated to more specific terms (18):
- alphaTub85E (alpha-Tubulin at 85E)
- atk (artichoke)
- betaTub60D (beta-Tubulin at 60D)
- CAP (CAP)
- Cont (Contactin)
- corn (cornetto)
- Dg (Dystroglycan)
- esg (escargot)
- fog (folded gastrulation)
- Ilk (Integrin linked kinase)
- Ndg (Nidogen)
- nompA (no mechanoreceptor potential A)
- Nrg (Neuroglian)
- Nrx-IV (Neurexin IV)
- pain (painless)
- pinta (prolonged depolarization afterpotential (PDA) is not apparent)
- pyx (pyrexia)
- tx (taxi)
